Structure: wing blade
Species: Drosophila melanogaster
Database: Alliance of Genome Resources curated wild-type expression
Description: The flat part of the wing that forms by the apposition of the dorsal and ventral surfaces of the wing pouch.
Identifier: FBbt:00006015
Parent terms: is a multi-tissue structure; part of wing
Child terms with annotated genes: wing vein (44); wing cell (15); wing blade ventral compartment (1); anterior-posterior compartment boundary of the wing blade (2)

Genes expressed here (10):
- ltl (larval translucida): (third instar larval stage, immunohistochemistry) PMID:21266407; (third instar larval stage, RNA in situ) PMID:21266407
- sd (scalloped): (third instar larval stage, in situ reporter)
- vg (vestigial): (larval stage, in situ reporter) PMID:10952895
- js (jiangshi): (adult stage, in situ reporter) PMID:35595239; (pupal stage, in situ reporter) PMID:35595239
- E(spl)malpha-BFM (Enhancer of split malpha, Bearded family member): (pupal stage P6, RNA in situ) PMID:10603347
- for (foraging): (adult stage, in situ reporter) PMID:27098704
- mthl10 (methuselah-like 10): (third instar larval stage, RNA in situ) PMID:22711569
- bi (bifid): (pupal stage, in situ reporter) PMID:15063183
- Act88F (Actin 88F): (adult stage A2, in situ reporter) PMID:17112319; (adult stage A1, in situ reporter) PMID:17112319; 1 more
- nub (nubbin): (prepupal stage P1, in situ reporter) PMID:30744966; (prepupal stage P4, in situ reporter) PMID:30744966; 8 more

Further genes annotated to more specific terms (51):
wg, dpy, kni, Gr28b, arm, Lpt, nrm, ChAT, ds, vvl, mirr, nan, tx, dpr1, Dll, sc, Ten-m, nocte, smid, Tom, per, Oct-TyrR, nmo, cv-2, Delta,
aos, klu, tay, dsx, mew, cv-c, vn, shg, bib, rho, mys, dpp, Gr28a, Mkp3, neur, E(spl)mbeta-HLH, Mad, rl, Psn, dlg1, LanB1, ac, E(spl)m2-BFM, knrl, sog,
bs
